Set: Plasma cell:Salivary Gland
Species: Homo sapiens
Database: Enrichr library CellMarker Augmented 2021
Set type: marker genes of a cell type
Resource: http://biocc.hrbmu.edu.cn/CellMarker/

Genes (99):
- PERP (p53 apoptosis effector related to PMP22)
- TEAD4 (TEA domain transcription factor 4)
- S100A16 (S100 calcium binding protein A16)
- DAB2IP (DAB2 interacting protein)
- SNX7 (sorting nexin 7)
- PLS3 (plastin 3)
- SIX5 (SIX homeobox 5)
- LURAP1L (leucine rich adaptor protein 1 like)
- DSP (desmoplakin)
- DSG2 (desmoglein 2)
- NR2F6 (nuclear receptor subfamily 2 group F member 6)
- KDELR2 (KDEL endoplasmic reticulum protein retention receptor 2)
- DAG1 (dystroglycan 1)
- EGFR (epidermal growth factor receptor)
- RIPK4 (receptor interacting serine/threonine kinase 4)
- PCGF2 (polycomb group ring finger 2)
- CLDN1 (claudin 1)
- FAT1 (FAT atypical cadherin 1)
- CARD10 (caspase recruitment domain family member 10)
- RND3 (Rho family GTPase 3)
- ADGRG6 (adhesion G protein-coupled receptor G6)
- FERMT1 (FERM domain containing kindlin 1)
- CNOT12 (CCR4-NOT transcription complex subunit 12)
- DHCR24 (24-dehydrocholesterol reductase)
- AGRN (agrin)
- MAL2 (mal, T cell differentiation protein 2)
- DLG5 (discs large MAGUK scaffold protein 5)
- SEMA3F (semaphorin 3F)
- PKP3 (plakophilin 3)
- FKBP9 (FKBP prolyl isomerase 9)
- MMP15 (matrix metallopeptidase 15)
- RHOD (ras homolog family member D)
- KRT8 (keratin 8)
- RTKN (rhotekin)
- TSPAN1 (tetraspanin 1)
- CLDN4 (claudin 4)
- GNG12 (G protein subunit gamma 12)
- GNA11 (G protein subunit alpha 11)
- NR2F2 (nuclear receptor subfamily 2 group F member 2)
- SOX9 (SRY-box transcription factor 9)
- S100A14 (S100 calcium binding protein A14)
- GPR39 (G protein-coupled receptor 39)
- MYO1B (myosin IB)
- EPB41L4B (erythrocyte membrane protein band 4.1 like 4B)
- ARHGEF16 (Rho guanine nucleotide exchange factor 16)
- SLC44A3 (solute carrier family 44 member 3)
- TEAD1 (TEA domain transcription factor 1)
- SERINC2 (serine incorporator 2)
- AJUBA (ajuba LIM protein)
- KIAA1217 (KIAA1217)
- CCND1 (cyclin D1)
- EPHA2 (EPH receptor A2)
- CEP170B (centrosomal protein 170B)
- YAP1 (Yes1 associated transcriptional regulator)
- SH2D4A (SH2 domain containing 4A)
- ERBB2 (erb-b2 receptor tyrosine kinase 2)
- B4GALT2 (beta-1,4-galactosyltransferase 2)
- LAMC1 (laminin subunit gamma 1)
- RAI14 (retinoic acid induced 14)
- ASS1 (argininosuccinate synthase 1)
- LRIG3 (leucine rich repeats and immunoglobulin like domains 3)
- TMEM54 (transmembrane protein 54)
- GRB7 (growth factor receptor bound protein 7)
- KRT18 (keratin 18)
- LRP5 (LDL receptor related protein 5)
- LRRC8E (leucine rich repeat containing 8 VRAC subunit E)
- ERRFI1 (ERBB receptor feedback inhibitor 1)
- CD276 (CD276 molecule)
- CTNND1 (catenin delta 1)
- PTPN21 (protein tyrosine phosphatase non-receptor type 21)
- MYO1C (myosin IC)
- MET (MET proto-oncogene, receptor tyrosine kinase)
- CTTN (cortactin)
- BCAR1 (BCAR1 scaffold protein, Cas family member)
- PPIC (peptidylprolyl isomerase C)
- TOM1L1 (target of myb1 like 1 membrane trafficking protein)
- BAIAP2L1 (BAR/IMD domain containing adaptor protein 2 like 1)
- RHBDF1 (rhomboid 5 homolog 1)
- PACSIN3 (protein kinase C and casein kinase substrate in neurons 3)
- TEAD3 (TEA domain transcription factor 3)
- DDR1 (discoidin domain receptor tyrosine kinase 1)
- SDC1 (syndecan 1)
- SP6 (Sp6 transcription factor)
- SOWAHC (sosondowah ankyrin repeat domain family member C)
- PARD3 (par-3 family cell polarity regulator)
- NHSL3 (NHS like 3)
- SHROOM3 (shroom family member 3)
- PTPRU (protein tyrosine phosphatase receptor type U)
- EPS8L2 (EPS8 signaling adaptor L2)
- WWC1 (WW and C2 domain containing 1)
- AMOTL2 (angiomotin like 2)
- KRT19 (keratin 19)
- ID1 (inhibitor of DNA binding 1)
- LAMA5 (laminin subunit alpha 5)
- SH3BP4 (SH3 domain binding protein 4)
- SHB (SH2 domain containing adaptor protein B)
- TPBG (trophoblast glycoprotein)
- IL22RA1 (interleukin 22 receptor subunit alpha 1)
- PTPRF (protein tyrosine phosphatase receptor type F)
